Organism: Mus musculus
Source: Enrichr library MGI Mammalian Phenotype 2017
Set type: genes associated with a phenotype

Genes (11):
Errfi1 Brip1 Esr1 Mcm8 Cables1 Pten Cyp11b1 Afp Brca1 Chd2 Chst10

Gene set: MP:0009092 endometrium hyperplasia
